# isolated cleft palate

Organism: Mus musculus
Source: Alliance of Genome Resources disease annotations
Evidence codes: TAS traceable author statement

A cleft palate seen as an isolated malformation, distinct from cleft lip with or without cleft palate.

Associated genes (1):
- Satb2 (special AT-rich sequence binding protein 2): implicated, TAS (Satb2<tm1(cre)Vit>) PMID:16960803

Identifier: DOID:0110213
Synonyms: isolated cleft palate, and mental retardation
Parent terms: is a intellectual disability; is a cleft palate
